# retinitis pigmentosa 99

Organism: Mus musculus
Source: Alliance of Genome Resources disease annotations
Evidence codes: IEA electronic annotation

A retinitis pigmentosa that has material basis in mutation in the RLBP1 gene on chromosome 15q26.1.

Associated genes (1):
- Idh3g (isocitrate dehydrogenase 3 (NAD+), gamma): implicated via orthology, IEA based on IDH3G (Hsa)

Identifier: DOID:0061127
Synonyms: RP99
Parent terms: is a retinitis pigmentosa
